GLEMBATUMUMAB VEDOTIN
Homo sapiens, DGIdb

Targets (16):
- TUBB (tubulin beta class I): inhibitor; ChEMBL
- TUBB3 (tubulin beta 3 class III): inhibitor; ChEMBL
- TUBB4B (tubulin beta 4B class IVb): inhibitor; ChEMBL
- TUBB1 (tubulin beta 1 class VI): inhibitor; ChEMBL
- TUBA3C (tubulin alpha 3c): inhibitor; ChEMBL
- TUBA1B (tubulin alpha 1b): inhibitor; ChEMBL
- TUBB2A (tubulin beta 2A class IIa): inhibitor; ChEMBL
- TUBB4A (tubulin beta 4A class IVa): inhibitor; ChEMBL
- GPNMB (glycoprotein nmb): binder; ChEMBL
- TUBB2B (tubulin beta 2B class IIb): inhibitor; ChEMBL
- TUBA1C (tubulin alpha 1c): inhibitor; ChEMBL
- TUBB6 (tubulin beta 6 class V): inhibitor; ChEMBL
- TUBA4A (tubulin alpha 4a): inhibitor; ChEMBL
- TUBB8 (tubulin beta 8 class VIII): inhibitor; ChEMBL
- TUBA3E (tubulin alpha 3e): inhibitor; ChEMBL
- TUBA1A (tubulin alpha 1a): inhibitor; ChEMBL
